GO term: negative regulation of phosphatidylinositol 3-kinase/protein kinase B signal transduction
Species: Dictyostelium discoideum
Database: Gene Ontology annotations
Description: Any process that stops, prevents, or reduces the frequency, rate or extent of phosphatidylinositol 3-kinase/protein kinase B signal transduction.
Identifier: GO:0051898
Synonyms: negative regulation of phosphatidylinositol 3-kinase signaling/protein kinase B signal transduction; negative regulation of PI3K-PKB/Akt pathway; negative regulation of PI3K/Akt signal transduction; negative regulation of PI3K/PKB signal transduction
Parent terms: is a regulation of phosphatidylinositol 3-kinase/protein kinase B signal transduction; is a negative regulation of intracellular signal transduction
Regulates: negatively regulates phosphatidylinositol 3-kinase/protein kinase B signal transduction
Aspect: biological process
Evidence codes: IEA electronic annotation; IMP mutant phenotype

Genes annotated directly (6):
- pdeD (beta-lactamase domain-containing protein): acts upstream of or within, IMP (part of response to cAMP) PMID:29626371
- DDB_G0293044 (hypothetical protein): acts upstream of or within, IMP (part of response to cAMP) PMID:29626371
- gpaI (G-protein subunit alpha 9): acts upstream of or within, IMP PMID:15059962
- cnrN (C2 tensin-type domain-containing protein): involved in, IMP PMID:18676953; IEA
- pten (3-phosphatidylinositol 3-phosphatase): involved in, IMP (has input pkbA) PMID:21169559; IEA
- wdr91 (WD40 repeat-containing protein): involved in, IEA
